Organism: Homo sapiens
Source: Harmonizome dataset DrugBank Drug Targets
Set type: drug
Association: protein-drug associations by manual literature curation
Measurement: association by literature curation

Genes (15):
- ABCB11 (ATP binding cassette subfamily B member 11)
- ABCC1 (ATP binding cassette subfamily C member 1 (ABCC1 blood group))
- ABCC10 (ATP binding cassette subfamily C member 10)
- ABCC2 (ATP binding cassette subfamily C member 2)
- ABCC6 (ATP binding cassette subfamily C member 6)
- ABCG2 (ATP binding cassette subfamily G member 2 (JR blood group))
- CYP1A1 (cytochrome P450 family 1 subfamily A member 1)
- CYP1A2 (cytochrome P450 family 1 subfamily A member 2)
- CYP1B1 (cytochrome P450 family 1 subfamily B member 1)
- CYP3A5 (cytochrome P450 family 3 subfamily A member 5)
- POR (cytochrome p450 oxidoreductase)
- SLC22A2 (solute carrier family 22 member 2)
- TOP2A (DNA topoisomerase II alpha)
- TOP2B (DNA topoisomerase II beta)
- XDH (xanthine dehydrogenase)

Set: Daunorubicin
A natural product found in Actinomadura roseola. (Chemical Entities of Biological Interest Ontology, CHEBI_41977)
Link: http://www.drugbank.ca/drugs/DB00694
